# R3

Organism: Caenorhabditis elegans
Source: Alliance of Genome Resources curated wild-type expression

Precursor of cells that form male sensory ray 3.

Genes expressed here (7):
- rnt-1 (Runt-related transcription factor rnt-1): (Nematoda Life Stage, in situ reporter) PMID:16236764
- lin-32 (Protein lin-32): (Nematoda Life Stage, in situ reporter) PMID:11076762; (Nematoda Life Stage, in situ reporter) PMID:11003845; 1 more
- mab-20 (Semaphorin-2A): (Nematoda Life Stage, in situ reporter) PMID:10648234
- madd-2 (E3 ubiquitin-protein ligase TRIM9): (Nematoda Life Stage, in situ reporter) PMID:20627078
- hlh-2 (Helix-loop-helix protein hlh-2): (Nematoda Life Stage, immunohistochemistry) PMID:11076762
- egl-5 (Homeobox protein egl-5): (Nematoda Life Stage, in situ reporter) PMID:12791273
- bro-1 (Core-binding factor subunit beta homolog bro-1): (Nematoda Life Stage, in situ reporter) PMID:17706957

Identifier: WBbt:0006934
Parent terms: is a ray precursor cell
